microRNA set: protein import into nucleus (GO:0006606)
Species: Rattus norvegicus
Database: miEAA, GO Annotations indirect mature

microRNAs (14):
rno-miR-124-3p, rno-miR-145-5p, rno-miR-17-5p, rno-miR-181a-5p, rno-miR-20a-5p, rno-miR-30a-5p, rno-miR-30b-5p, rno-miR-30c-5p, rno-miR-34a-3p, rno-miR-34a-5p, rno-miR-363-3p, rno-miR-499-5p, rno-miR-542-3p, rno-miR-98-5p
